SLC25A23
Homo sapiens, miEAA, NPInter mature

microRNAs (18):
- hsa-miR-1277-3p
- hsa-miR-147a
- hsa-miR-769-3p
- hsa-miR-508-3p
- hsa-miR-140-3p
- hsa-miR-3151-5p
- hsa-miR-208b-3p
- hsa-miR-30b-3p
- hsa-miR-199a-3p
- hsa-miR-1294
- hsa-miR-548q
- hsa-miR-1207-3p
- hsa-miR-450b-3p
- hsa-miR-1197
- hsa-miR-323b-3p
- hsa-miR-93-3p
- hsa-miR-489-3p
- hsa-miR-208a-3p
